Organism: Homo sapiens
Source: miEAA, NPInter mature

microRNAs (4):
- hsa-miR-136-3p
- hsa-miR-138-2-3p
- hsa-miR-365a-3p
- hsa-miR-365b-3p

microRNA set: NONHSAG020010
